Thermosipho melanesiensis BI429: curated Gene Ontology annotations
Source: UniProt-GOA
Evidence codes: ISS sequence or structural similarity

8-amino-7-oxononanoate synthase activity (molecular function, GO:0008710)
- bioF (8-amino-7-oxononanoate synthase): enables, ISS

glycine C-acetyltransferase activity (molecular function, GO:0008890)
- bioF: enables, ISS

pyridoxal phosphate binding (molecular function, GO:0030170)
- bioF: enables, ISS

biotin biosynthetic process (biological process, GO:0009102)
- bioF: involved in, ISS
